Organism: Saccharomyces cerevisiae S288C
Source: Gene Ontology annotations
Aspect: molecular function
Further genes annotated only to more specific terms: 902
Evidence codes: IEA electronic annotation

Genes annotated directly: enables, IEA (14):
- RML2 (mitochondrial 54S ribosomal protein uL2m RML2)
- FAS1 (tetrafunctional fatty acid synthase subunit FAS1)
- PSA1 (mannose-1-phosphate guanylyltransferase)
- HEM1 (5-aminolevulinate synthase)
- LCB2 (serine C-palmitoyltransferase LCB2)
- SLM3 (tRNA-5-taurinomethyluridine 2-sulfurtransferase)
- POT1 (acetyl-CoA C-acyltransferase)
- MCD4 (mannose-ethanolamine phosphotransferase MCD4)
- ERG10 (acetyl-CoA C-acetyltransferase)
- YJL218W (acetyltransferase)
- TPT1 (tRNA 2'-phosphotransferase)
- MCT1
- TSR3 (ribosome biogenesis protein TSR3)
- HIS5 (histidinol-phosphate transaminase)

GO term: transferase activity
Catalysis of the transfer of a group, e.g. a methyl group, glycosyl group, acyl group, phosphorus-containing, or other groups, from one compound (generally regarded as the donor) to another compound (generally regarded as the acceptor). Transferase is the systematic name for any enzyme of EC class 2.
Identifier: GO:0016740
Parent terms: is a catalytic activity
Child terms with annotated genes: transferase activity, transferring one-carbon groups (103); transketolase or transaldolase activity (6); acyltransferase activity (246); glycosyltransferase activity (100); transferase activity, transferring alkyl or aryl (other than methyl) groups (51); transferase activity, transferring nitrogenous groups (23); transferase activity, transferring phosphorus-containing groups (371); transferase activity, transferring sulphur-containing groups (13); glucanosyltransferase activity (5); microtubule plus end polymerase activity (2); 4-amino-5-hydroxymethyl-2-methylpyrimidine phosphate synthase activity from histidine and PLP (4); tRNA 5-taurinomethyluridine synthase activity (1)
